Organism: Homo sapiens
Source: Enrichr library Rummagene signatures
Set type: gene sets mined from supplementary tables of open-access papers
Resource: https://rummagene.com/

Labelled down (870):
DCTPP1 HNRNPH2 HSP90AB1 H4C14 EID1 EIF3I BAD IFI27L1 SNRPD3 PFKM B4GALT2 NAXE HSPA8 PMF1 FAM181B UQCR10 RPS26P11 EEF1B2 H4C5 CKS1B EMC9 LMNB2 LLGL1 PODXL2 PQBP1
ACTB RCC1L UQCRC1 TXN NDUFC2-KCTD14 PRADC1 BZW2 COX17 GOT2 CRACD PRKAR1B CXXC1 H4C3 SF3B6 UBE2C NUDT1 ZCRB1 MTA2 PBK RASSF2 MCM2 HSP90B2P COX5B PDAP1 FIBP
CLTB MRPL28 ATAD3B FMC1-LUC7L2 RPS6 PRPF8 PCCB GUK1 ALDOA NDUFS3 CADM4 ATP5PB NME2P1 ALKBH7 NDUFB11 TOMM22 SSNA1 COX6A1 OAT RPS17 H4C9 BCAN NDUFS2 BRPF1 CENPQ
MT3 COX4I1 BOLA2B PTH COPS6 YBX1 MYDGF PARD6A RPS19 MRPS34 SCAND1 ELOB MUL1 H4C13 TMEM9B YIF1B VCP SART1 ENDOG POLR2J2 NPM1 FRAS1 RANBP1 FNTB PSMA6
ECHS1 ARF1 TMED9 VDAC2 SSRP1 ARMC6 GFUS AQP1 HEY1 PBDC1 CFL1 POLR2G CCDC124 APRT NOMO2 GADD45G COX8A MRPL12 UQCC3 C1QBP HSPA13 PDCL3 AURKAIP1 BIRC5 CEP131
DBI CCT8 RPL13 NDUFV1 BRMS1 TMEM205 STUB1 PRDX1 RPS12 USF1 HSP90AB3P HK1 AIP CD320 RPL8 CCAR2 EEF2 SMARCA4 PSMB4 FKBP4 FAM50A STIP1 FSCN1 HTRA2 CFAP20
DRG1 TALDO1 UBL4A MYL12A RPL19 ATP5F1D IFI27L2 STOML2 POLR3GL CDC34 TTYH1 MZT2B BRINP2 TFPT H3-5 RPSA2 H4C12 SURF2 H4C8 GARIN5A RPL10A SDHB PIMREG PTCD1 AAMP
RPS3 FKBP2 GNAZ DDX39A HNRNPK PAF1 NUBP1 RHOC BTF3 DYNLL1 RPL4 CASTOR3P TUFM ROMO1 CCT5 NDUFS5 GPR17 GADD45GIP1 RPS15 POLDIP2 REEP6 BTBD2 RPL26 RNASEH2A MZT2A
INCENP BCHE H3C15 IFI27 ABCF1 POLD1 H3C14 MRPS18B SUPT16H RNF181 SARS2 KCNIP1 H2BC13 CPSF3 XRCC6 CCT7 MRTO4 COA6 PSMB3 ATP5F1B PCSK1N BLOC1S1 FTSJ3 TRIM28 ECH1
DNAAF2 SAPCD2 ACTL6A EIF6 TRAP1 DEPDC1B PPP1CA FCGBP GPS1 EIF3K EEF1A1P5 GNB2 DDOST PRKCSH ATP5MF IPO4 PDIA4 UBA52 TUBA1B AHSA1 POMGNT1 GTF2B DDAH2 PPP2R1A RPL11
PSMC3 H3C2 BCL7C SERF1A TSEN34 UROD TM7SF2 MRPL15 BABAM1 OS9 GPRIN1 CHMP2A ZNF853 PMF1-BGLAP KEAP1 CRISPLD1 RRP9 MRPS28 NCAPD2 RPL32 MAGED1 PTMS MRPS21 NCAN SLC39A3
DCXR SOX8 EPHB2 SSR4 CUTA H2AC18 HSPBP1 NDUFB4 NDUFA13 PHF5A RPS18 RNF25 EIF4G1 LDHB NHP2 SCRG1 EIF4H SNRPD2 EEF1E1 HAX1 POLR2I NDUFA6 BYSL DCHS1 ATP5ME
DGCR6 ATP6AP2 PPP1R26 SPC24 SF3B2 PTN CHURC1-FNTB PSENEN KDM1A TEN1 PTMA NDUFA7 TNFAIP6 LMAN2 KCTD5 PGAM4 BUD31 CRYM DAG1 H1-5 HSP90AA1 PRMT1 DCTN2 MMADHC MAGED2
H2AC21 PNMA8A HSPD1 ANGPTL1 SLC52A1 FLYWCH2 RPS11 THYN1 MRPL51 UBTF KIF2C MINPP1 EXOSC5 EMC6 POR PRELID1 NDUFA1 TNFRSF21 NTHL1 TMEM121 H2AX TIMM8B JMJD7 FIS1 R3HCC1
CBR1 CACNG4 TEDC1 CST3 COPE ATP6AP1 EBNA1BP2 CCDC167 PIK3R2 RPL18A MRPL58 CDC25C GSTP1 SGTA TUBB4B NME1-NME2 ATP5F1C FDPS LRRC42 GAPDH ALAS1 RPL13A TSR3 CD63 ERH
CLPB SLC25A4 NDUFA12 RPLP0P6 ERI3 RPL36A DRAP1 POP7 ZNF777 MAP1LC3A VPS37D CDH4 PTDSS2 SPP1 SCYL1 THAP4 NOP56 PUF60 GPI CLSTN1 RPS27A H3C13 ID3 TROAP BCAP31
POLR2F DYNC1I2 RPS2 FH ARPC3 PSMB5 EZR KIFC1 TVP23C RPLP1 WDR18 MRPL33 HSD17B10 COXFA4 TUBB SHMT2 HSPA5 COX7A2 CDK5 UTP11 PSMD8 SEZ6L MYH10 RPL18 HSP90AA4P
HSPA4 AIMP2 MACROD1 PYGB RNF20 RPA2 RBM10 ACTG1 CORO7 ATAD3C ADGRL1 UQCRFS1 SERF1B OLIG2 NUDC ATP5MC1 PDCL USP19 H2AC19 WDR46 LAMTOR4 RPS10 RPL17 SP6 CALR
INTS5 POLR2J3 MRPL54 RPL36 NTMT1 DHX9 POLR1H SMARCA5 TBCA H4C16 CCT3 PGD VIM MEX3D MRPL24 NAA38 AMFR MDH2 ATP5PO PSMD3 BOLA2 ARMCX6 PGAM1 RPL35A DYNC1H1
EEF1A1 IMPDH2 RPS23 TK1 UBL5 POLR2L PHB2 RAMP1 NUF2 ZNF428 SLC22A17 CCDC107 CDC20 FSD1 CKS2 CLU GTF2F1 SOD1 YWHAQ APBB1 YJU2 MRPS9 NPM3 NDUFS6 PSME1
MRPS12 ATG101 H2BC11 MCRS1 CENPW SNW1 ZNF622 PSMA7 CDC45 RPS4X USP22 DGCR6L CAP1 CALM3 MRPL55 TUBB2A JPT1 NDUFB7 SLC25A5 ATL1 HRAS UFC1 RPL27 EBP RPL29
AP1S1 ADPRS MICOS13 SRPRB PSMC4 ECSIT GSS HR CA14 MAZ UQCRQ NME2 PDZRN4 RPN2 COPS4 RPLP0 FAU HNRNPM TMEM256 H1-4 NME1 PGLS UNC45A RPL24 SNRPB
P4HB CHCHD6 MCM5 PSMD4 RPS14 GEMIN5 GFER RECQL4 EPRS1 NOMO1 PEPD TCEAL9 MRPL18 RTCB ALYREF CCDC12 ATP5MK CYC1 FASN PPIB ATP5F1A PAPSS1 RPS25 YIF1A NDUFB9
PSMD13 CCNB1 BEX2 CDC5L ALDH18A1 POLR2J EIF3G GET3 MRPL16 PAFAH1B3 ATP6V1G1 HAPLN1 ATP5PF H4C15 SELENOK CTR9 LAMTOR2 TMEM198 DPM3 CANX POLR3C SPTBN1 MRPL38 SLC25A11 COX6B1
TUBA1A EDF1 TSPAN13 RPS20 BLVRA SIL1 PLOD1 SUCLG1 CKAP5 MRPS18A COPG1 PKM H3-3A NLGN3 IK H4C1 CD82 TMEM63B ALKBH4 SLC52A2 NFKBIL1 B4GAT1 SNRPC CKAP2 APEH
TADA3 USP5 H2BC18 PSMD2 SERPINA3 CCT4 PSMB7 HMGB2 PRDX4 BAP1 PARK7 DEAF1 ID1 GHITM DDX23 S100A6 COX7A2P2 BOP1 RBM42 MYL12B TARS1 H2BC5 FARSA H4C2 RFXANK
VPS51 RABAC1 RPS24 RPS8 H4C4 LRP5 EXOSC4 ZNRD2 ARPIN TRAF7 RUVBL2 PHAX NR2C2AP SLC39A7 RPL7A YRDC RABL6 ACLY CKB SMIM20 RPLP2 RPS26 RPL7 PUSL1 PRMT5
PRDX2 H2AC8 SEC61A1 H2AC20 RPS7 PPP4C COX6C CAPG RPS5 VARS1 IGSF8 RPSA CD2BP2 XRN2 MFAP1 NOL7 TRAFD1 NT5C CSPG5 DDX1 DAD1 DDX49 PSAT1 SPAG7 MYG1
RAC3 MRPL23 MRPL40 XRCC5 TPI1 SLX9 LENG1 ZC3HC1 BAG6 RPL26L1 DAXX NCAPH2 H2AC12 H4C11 PPP1R14B WSCD1 FEZ1 SDHA NDUFB6 ABCA3 HSP90B1 NDUFS4 FMC1 PRPF19 TCEAL8
NIFK BEX3 RACK1 TWF2 BEX1 RPS3A SOX2 NUCLEOLIN THRAP3 ADRM1 IGFBP2 RPL6 H2AC7 LSM7 COX7C ARF5 PHPT1 CENPV DHPS PSMB6 CTNNA1 PHB1 PPP2R5D SERGEF DPP3
NDUFB10 MYL6 CBX1 H2AC4 RPL23A UBE2T PFDN6 CA10 CENPM PSMD1 CCDC51 ACOT7 PEMT PLGRKT SCAP DHRS7 CD9 BCKDHA RPL27A AP2M1 TBCB ILF2 COPG2 MCM10 PGM1
CDC123 NOMO3 PACC1 PSMB10 KGD4 BSG PRDX5 EIF4A3 FCRLB CCDC28B ALDOC MYL6B LSM4 MRPL44 TOP2A PRPF31 STMN3 IDH3G PSMC1 H1-3 UBE2S SPAG5 TUBB2B TMEM147 FAM234A
TMSB10 UQCRFS1P1 NDUFB8 H4C6 CDC37 PCDHGC3 H2AZ1 MRPS26 ALKBH2 PDIA6 RPL36AL ESD PDGFRA SNRPA S100B UBXN1 MRPL11 DPM1 MIF NDUFC2 MAD2L2 H1-2 PHGDH ZWINT PARP1
ATAD3A NELFB NDUFA2 MRPS24 TVP23C-CDRT4 ODC1 ASTN1 BLOC1S4 ANXA7 NCAPH CUEDC2 WRAP53 TVP23B KIF20A NDUFA8 IMMT PSMD7 NELFE KPNA2 CNMD POC1A EPHB3 SF3B5 FAM32A NDUFAB1
UBC GPX4 SEC61B TMSB4X RNASE4 EEF1G UBL7 TMED1 MRPL14 LGALS1 THOP1 HINT2 TMEM115 ATP6V1F ARL6IP4 UBB MPG RPS9 TACO1 CASTOR2

Gene set: PMC5266269-pone.0170632.s002.xlsx-D Down-Sampled In FFPE-Unnamed 1
Study: PMC5266269
